Gene list: HCC827 Secretory S2 30609389
Species: Homo sapiens
Database: Enrichr library SubCell BarCode
Set type: proteins located in a subcellular compartment
Resource: http://www.subcellbarcode.org/

Genes (271):
ABHD6, ACSL3, ACSL5, ADGRF4, ADIPOR2, AGPAT3, ALG11, ALG5, ALG6, ANKRD22, ANO6, AREL1, ARLN, ARV1, ASPH, ATP13A3, ATP2A2, ATP7A, B3GNT3, BCAP31, BFAR, BNIP1, BRI3BP, C18orf32, CANX,
CCDC47, CCPG1, CD151, CD70, CD74, CD81, CDC42SE1, CDKAL1, CDS1, CEACAM1, CEACAM5, CKLF, CLCC1, CLGN, CLPTM1, CLPTM1L, COL17A1, CPM, CRELD1, CT83, CTDSP1, CTDSPL, CYP1A1, CYP20A1, CYP2S1,
CYP51A1, DDOST, DDRGK1, DDX28, DERL2, DHCR24, DHRS7, DHRS9, DNAJB14, DNAJC16, DPY19L1, DPY19L3, EGFR, EI24, EIF2AK3, ELOVL6, EMC10, ENDOD1, ENTREP1, EPHX1, EPHX4, ERLIN1, ERN1, ESYT1, EXT1,
F3, FA2H, FADS1, FADS3, FAM241A, FDFT1, FNDC3A, FNDC3B, FOLR1, FUT1, GDE1, GDPD1, GGCX, GGT1, GHDC, GLIPR2, GNG2, GPAT3, GPAT4, GRAMD1A, GRAMD4, HACD2, HACL2, HERPUD1, HM13,
HMOX2, HSD17B7, IFI6, IFNGR2, IL13RA1, IL4R, INSIG2, ITGB2, ITGB5, ITGB6, ITGB8, ITPR2, JAG2, LEPROT, LEPROTL1, LIPH, LMF2, LNPK, LPCAT1, LPCAT4, LPGAT1, LRRC59, LTBR, LY6K, LYN,
MBLAC2, MBOAT1, MBOAT7, MGST1, MLEC, MPZL3, MRPL51, MXRA7, NCEH1, NCSTN, NETO2, NLRP4, NOMO1, NUS1, OSTC, PCDHA11, PCDHB13, PCDHB2, PCDHB8, PCYOX1, PEDS1, PHTF2, PIGA, PIGK, PIGN,
PIGU, PLXNA1, PLXNA3, PODXL2, POMK, PON2, PROM2, PRRG1, PRXL2A, PTDSS2, PTPN1, PXYLP1, RAB15, RAB18, RAB27B, RAB31, RAB5C, RDH11, RFX8, RP2, RPN1, RPN2, RSAD2, SAYSD1, SC5D,
SCD, SCD5, SCNN1A, SDC4, SEC11A, SEC11C, SEC61A1, SEC63, SEL1L3, SELENOS, SERINC5, SGPL1, SGPP1, SGPP2, SLC12A6, SLC20A2, SLC22A5, SLC27A2, SLC27A3, SLC27A4, SLC33A1, SLC35D2, SLC37A4, SLC38A1, SLC39A7,
SLC67A2, SMIM19, SMPD2, SMPDL3B, SPCS1, SPRY2, SPTLC2, SREBF1, SREBF2, SRPRA, SRPRB, SSR3, SSR4, STEAP4, STT3A, STT3B, STX18, STX2, SVIP, SYT7, TAP1, TAPBP, TAPT1, TBXAS1, TEFM,
TGFA, TLCD1, TMBIM1, TMCO1, TMEM120B, TMEM128, TMEM147, TMEM154, TMEM161A, TMEM161B, TMEM208, TMEM222, TMEM245, TMEM260, TMEM33, TMEM35B, TMEM38B, TMEM39B, TMEM68, TMEM97, TMPPE, TMPRSS11E, TMTC3, TMUB2, TMX3,
TNFRSF10C, TNFRSF12A, TNFRSF9, TRAM1, TXNDC15, UBE2J2, UBXN4, UFSP2, UGT8, UNC93B1, USE1, VAMP5, VAPA, VAPB, VEZT, VMA22, VMP1, WLS, WNT7B, ZDHHC20, ZMPSTE24
